Organism: Mus musculus
Source: Rat Genome Database disease ontology annotations
Evidence codes: IAGP association of genotype and phenotype; IDA direct assay; IEP expression pattern; IMP mutant phenotype; ISO sequence orthology

Genes annotated directly (6):
- B2m (beta-2 microglobulin): IMP PMID:22335434; ISO PMID:1402029
- Cnp (2',3'-cyclic nucleotide 3' phosphodiesterase): IEP PMID:18466224
- Ikzf4 (IKAROS family zinc finger 4): IAGP from MouseDO
- Mir155 (microRNA 155): severity, IMP PMID:27604627
- Spp1 (secreted phosphoprotein 1): IDA PMID:11721059
- Tnf (tumor necrosis factor): IMP PMID:9736027

Further genes annotated to more specific terms (168):
Ccl11, Amigo2, Alox15, Mt2, Cxcl9, Olig2, Adam17, Plp1, Vcam1, Dll1, Esr2, Ifnb1, Vegfa, Adam8, Serpinf1, Nr3c1, Timp3, Stat3, Dusp10, Slpi, Pdgfra, Lta, Gjc2, Ccl3, Dab2,
Cspg4, Itga4, B4galt6, Pdgfb, Ngf, Il18, Ngfr, Nos2, Havcr2, Il21r, Tgfb2, Shh, Sigmar1, Ctla4, Aqp4, Epo, Il10, Srsf9, Trpc6, H2-Aa, Mdk, Mapt, Kdr, Mag, Pdgfrb,
Fcgr3, Mt1, Gpx3, Entpd1, Casp8, Dll4, Ptn, Disc1, Cav3, Mobp, Igf1, Prkaa1, Flt1, Mmp2, Sncb, Ciita, Il21, Rhoa, H2-Ab1, Pik3cg, Anxa1, Bdnf, Cx3cl1, Vdr, Ccl1,
Ntrk1, Pdcd1, Ccr3, Fasl, Il10ra, Cacna1b, Zc3h12a, Il12a, Il17a, Ccr5, Cxcr2, Il18r1, Il13, Glud1, Il4, Stat4, Ccl5, Il2ra, Olig1, Gli1, Cd4, Dlk1, Cx3cr1, Ern1, Il1rn,
Nefl, Ccl2, Cd80, Jak2, Cpb2, Comt, Ptgs2, Apoe, Vip, Foxo3, Kit, Lrp1, Cxcr3, Qki, Casp3, C3, Ptgs1, Ghrh, Ctsc, Stat1, Mbp, Nefh, Ren1, Tgfb1, Nfe2l2,
Rangrf, H2-Eb1, Xbp1, Sirt1, Ctss, Tlr4, Tlr2, Cd28, Mmp7, Ccl24, Akap12, Cblb, Ppara, Casp9, Ccr1, Il6, Hmgcr, Prf1, Il12b, Mog, Mir23b, Il27, C6, Mir146, Ghrl,
Il16, Ccr2, Nr1h2, Fgf2, A2m, Jag1, Il22, H2-Ea, Ifng, Cd86, Serpine1, Slc6a4, Mmp9, Aif1, Jak3, Tbx21, Ncam1, Mt3

Disease: encephalomyelitis
A general term indicating inflammation of the BRAIN and SPINAL CORD, often used to indicate an infectious process, but also applicable to a variety of autoimmune and toxic-metabolic conditions. There is significant overlap regarding the usage of this term and ENCEPHALITIS in the literature.
Identifier: DOID:640
Synonyms: encephalitis &/or myelitis; inflammatory encephalomyelitis; myeloencephalitis
Parent terms: is a central nervous system disease; is a Inflammation
Child terms with annotated genes: acute disseminated encephalomyelitis (4); chronic fatigue syndrome (14); Experimental Autoimmune Encephalomyelitis (164)
